Organism: Rattus norvegicus
Source: Rat Genome Database disease ontology annotations
Evidence codes: ISO sequence orthology

Genes annotated directly (4):
- Camk2a (calcium/calmodulin-dependent protein kinase II alpha): ISO from ClinVar PMID:25741868
- Chst3 (carbohydrate sulfotransferase 3): ISO from ClinVar
- Flnb (filamin B): ISO from OMIM; ISO from CTD PMID:14991055; ISO from ClinVar PMID:14991055
- Gzf1 (GDNF-inducible zinc finger protein 1): ISO from ClinVar PMID:25741868

Disease: Larsen syndrome
A syndrome that is characterized by autosomal dominant inheritance of large-joint dislocations and characteristic craniofacial abnormalities.
Identifier: DOID:14764
Synonyms: dominant Larsen syndrome; Larsen syndrome, autosomal dominant; Larsen syndrome, dominant type; LRS
Parent terms: is a autosomal dominant disease; is a cleft palate; is a Joint Dislocations; is a Larsen Syndromes; is a Tooth Abnormalities; is a cleft lip
